Organism: Homo sapiens
Source: Gene Ontology annotations
Aspect: molecular function
Evidence codes: IBA biological aspect of ancestor; IDA direct assay; IEA electronic annotation; ISS sequence or structural similarity; TAS traceable author statement

Genes annotated directly (11):
- ALDH1A2: enables, IDA PMID:29240402; IEA; ISS
- ALDH2: enables, IEA
- AKR1C3 (aldo-keto reductase family 1 member C3): enables, IDA PMID:21851338
- ALDH8A1: enables, IDA PMID:11007799; TAS; IBA; IEA
- AKR1B10 (aldo-keto reductase family 1 member B10): enables, IDA PMID:21851338
- AKR1B1 (aldo-keto reductase family 1 member B): enables, IDA PMID:12732097
- HSD17B13: enables, IEA
- ALDH1B1: enables, IDA (has input all-trans-retinal) PMID:25413692; IEA
- ALDH1A1: enables, IEA; ISS
- AKR1C4 (aldo-keto reductase family 1 member C4): enables, IDA PMID:21851338
- ALDH1A3: enables, IDA PMID:27759097; IEA

GO term: retinal dehydrogenase (NAD+) activity
Catalysis of the reaction: retinal + NAD+ + H2O = retinoate + NADH. Acts on both 11-trans and 13-cis forms of retinal.
Identifier: GO:0001758
Parent terms: is a aldehyde dehydrogenase (NAD+) activity
